CSF3R (Homo sapiens): relations recorded in MSigDB transcription factor motif sets

CSF3R has its expression controlled by ETS2; MEIS1; STAT4; STAT6.